Cholesterol biosynthesis
Rattus norvegicus, PANTHER Pathway, Enrichment Map gene sets

Identifier: P00014
Note: members projected from human orthologs

Genes (9):
- Fdft1 (farnesyl diphosphate farnesyl transferase 1)
- Fdps (farnesyl diphosphate synthase)
- Ggps1 (geranylgeranyl diphosphate synthase 1)
- Hmgcr (3-hydroxy-3-methylglutaryl-CoA reductase)
- Hmgcs1 (3-hydroxy-3-methylglutaryl-CoA synthase 1)
- Lss (lanosterol synthase)
- Mvd (mevalonate diphosphate decarboxylase)
- Pmvk (phosphomevalonate kinase)
- Sqle (squalene epoxidase)
